Copper-transporting ATPase 2 (ATP7B)
Therapeutic Target Database, clinical trial target

Gene: ATP7B
Synonyms: Copper pump 2; Wilson disease-associated protein
EC number: EC 7.2.2.8
Function: Copper ion transmembrane transporter involved in the export of copper out of the cells. It is involved in copper homeostasis in the liver, where it ensures the efflux of copper from hepatocytes into the bile in response to copper overload. {ECO:0000269|PubMed:18203200, ECO:0000269|PubMed:22240481, ECO:0000269|PubMed:24706876, ECO:0000269|PubMed:26004889}.

Drugs by highest clinical status
Phase 2: VTX-801
Phase 1/2: UX701
